GO term: protein-containing complex disassembly
Species: Saccharomyces cerevisiae S288C
Database: Gene Ontology annotations
Description: The disaggregation of a protein-containing macromolecular complex into its constituent components.
Identifier: GO:0032984
Synonyms: protein complex disassembly
Parent terms: is a cellular component disassembly; is a protein-containing complex organization
Child terms with annotated genes: translational termination (20); protein-DNA complex disassembly (24); protein-RNA complex disassembly (11); SNARE complex disassembly (3); protein import into peroxisome matrix, substrate release (3); protein depolymerization (12); vesicle uncoating (2); autophagosome maturation (9); SCF complex disassembly in response to cadmium stress (1)
Aspect: biological process
Evidence codes: IDA direct assay; IGI genetic interaction; IMP mutant phenotype

Genes annotated directly (6):
- RTC5 (Rtc5p): acts upstream of or within, IMP (has input SGD:S000217616) PMID:38589611
- AMN1 (Amn1p): involved in, IMP PMID:12628189
- DIA2 (DNA-binding SCF ubiquitin ligase subunit DIA2): involved in, IMP (part of mitotic DNA replication termination; has input CMG complex) PMID:25342810; IGI with CDC48 (has input CMG complex) PMID:26255844; IMP (has input CMG complex) PMID:26255844
- CDC48 (AAA family ATPase CDC48): involved in, IMP (part of mitotic DNA replication termination; has input CMG complex) PMID:25342810; IGI with DIA2 (has input CMG complex) PMID:26255844; IMP (has input CMG complex) PMID:26255844
- OXR1 (Oxr1p): acts upstream of or within, IDA (has input SGD:S000217616) PMID:34918374; IMP (has input SGD:S000217616) PMID:38565737
- SMY2 (Smy2p): involved in, IMP (part of regulation of transcription by RNA polymerase II; part of nuclear protein quality control by the ubiquitin-proteasome system; has input SGD:S000218134) PMID:36288698

Further genes annotated to more specific terms (82):
- BIM1 (microtubule-binding protein BIM1)
- SKY1 (serine/threonine protein kinase SKY1)
- ARP7 (Arp7p)
- TWF1 (twinfilin TWF1)
- YTA7 (chromatin segregase YTA7)
- RSC4 (Rsc4p)
- TIF35 (translation initiation factor eIF3 core subunit g)
- YEF3 (translation elongation factor EF-3)
- VPS3 (CORVET complex subunit VPS3)
- DOA4 (ubiquitin-specific protease DOA4)
- NPL6 (Npl6p)
- KIP1 (Kip1p)
- YPT1 (Rab family GTPase YPT1)
- SFH1 (Sfh1p)
- EAF5 (Eaf5p)
- SBP1 (Sbp1p)
- SUP45 (translation termination factor eRF1)
- UBP13 (ubiquitin-specific protease UBP13)
- RSC6 (Rsc6p)
- MON1 (guanine nucleotide exchange factor MON1)
- RSC58 (Rsc58p)
- CIN8 (kinesin motor protein CIN8)
- RTT102 (Rtt102p)
- LDB7 (Ldb7p)
- VAM6 (Vam6p)
- DED1 (DEAD-box ATP-dependent RNA helicase DED1)
- KIP3 (tubulin-dependent ATPase KIP3)
- RSC30 (Rsc30p)
- SRV2 (adenylate cyclase-binding protein)
- ETT1 (Ett1p)
- SSB1 (Hsp70 family ATPase SSB1)
- DBP5 (ATP-dependent RNA helicase DBP5)
- CWC23 (U2-type spliceosomal complex subunit CWC23)
- VAM3 (SNAP receptor VAM3)
- STH1 (RSC chromatin remodeling complex ATPase subunit STH1)
- PEX10 (ubiquitin-protein ligase peroxin 10)
- SEC18 (AAA family ATPase SEC18)
- UBP15 (ubiquitin-specific protease UBP15)
- RSC1 (RSC subunit protein RSC1)
- PRP43 (DEAH-box ATP-dependent RNA helicase PRP43)
- STU1 (Stu1p)
- RSO55 (Rso55p)
- NEW1 (New1p)
- SEC17 (alpha-soluble NSF attachment protein SEC17)
- ATG12 (Atg12p)
- MTQ1 (S-adenosylmethionine-dependent methyltransferase)
- RLI1 (Fe-S cluster-binding ribosome biosynthesis protein)
- TPA1 (oxidative DNA demethylase)
- EAF7 (Eaf7p)
- PTH4 (Pth4p)
- SWA2 (auxilin-like protein SWA2)
- CUZ1 (Cuz1p)
- CCZ1 (Ccz1p)
- RSC9 (Rsc9p)
- MRF1 (Mrf1p)
- PRP22 (DEAH-box ATP-dependent RNA helicase PRP22)
- AIP1 (Aip1p)
- SRS2 (DNA helicase SRS2)
- SSA1 (Hsp70 family ATPase SSA1)
- ATG8 (ubiquitin-like protein ATG8)
- COF1 (cofilin)
- HTL1 (Htl1p)
- VPS4 (AAA family ATPase VPS4)
- NPL3 (mRNA-binding protein NPL3)
- RSC8 (Rsc8p)
- SPP382 (mRNA splicing protein SPP382)
- PUB1 (Pub1p)
- RSC3 (Rsc3p)
- NTR2 (Ntr2p)
- EAF3 (Eaf3p)
- PEX2 (ubiquitin-protein ligase peroxin 2)
- SUP35 (translation termination factor GTPase eRF3)
- HSP104 (chaperone ATPase HSP104)
- HYP2 (translation elongation factor eIF-5A)
- ARP9 (Arp9p)
- NAP1 (histone chaperone NAP1)
- RSC2 (Rsc2p)
- PEX12 (ubiquitin-protein ligase peroxin 12)
- RRF1 (Rrf1p)
- ASF1 (nucleosome assembly factor ASF1)
- ANB1 (translation elongation factor eIF-5A)
- RPL10 (60S ribosomal protein uL16 RPL10)
